Compound: (+/-)-Eriodictyol
Species: Homo sapiens
Database: Probes & Drugs

Targets (19):
- ALDH1A1 (aldehyde dehydrogenase 1 family member A1): biochemical pActivity 4.5
- ALOX15 (arachidonate 15-lipoxygenase): biochemical pActivity 5.0
- ALPG (alkaline phosphatase, germ cell): biochemical pActivity 4.22
- ALPL (alkaline phosphatase, biomineralization associated): biochemical pActivity 4.09
- APEX1 (apurinic/apyrimidinic endodeoxyribonuclease 1): biochemical pActivity 4.8
- CYP19A1 (cytochrome P450 family 19 subfamily A member 1): biochemical pActivity 6.22
- CYP3A4 (cytochrome P450 family 3 subfamily A member 4): biochemical pActivity 4.4
- GAA (alpha glucosidase): biochemical pActivity 4.9
- HPGD (15-hydroxyprostaglandin dehydrogenase): biochemical pActivity 4.9
- HSD17B10 (hydroxysteroid 17-beta dehydrogenase 10): biochemical pActivity 4.4
- IAP: biochemical pActivity 4.3
- KDM4E (lysine demethylase 4E): biochemical pActivity 4.57
- MAPK1 (mitogen-activated protein kinase 1): biochemical pActivity 8.1
- MAPT (microtubule associated protein tau): biochemical pActivity 4.55
- PKM (pyruvate kinase M1/2): biochemical pActivity 4.95
- POLB (DNA polymerase beta): biochemical pActivity 4.45
- RECQL (RecQ like helicase): biochemical pActivity 4.45
- TAS2R14 (taste 2 receptor member 14): agonist; biochemical pActivity 4.21
- TGR: biochemical pActivity 4.4
